Organism: Danio rerio
Source: Alliance of Genome Resources disease annotations
Evidence codes: IEA electronic annotation

Associated genes (2):
- nhsb: implicated via orthology, IEA based on NHS (Hsa), Nhs (Mmu)
- nhsa: implicated via orthology, IEA based on NHS (Hsa), Nhs (Mmu)

Disease: Nance-Horan syndrome
A syndrome that has material basis in mutation in the NHS gene on chromosome Xp22 and is characterized by congenital cataract leading to profound vision loss, characteristic dysmorphic features and dental anomalies.
Identifier: DOID:0060599
Synonyms: cataract-dental syndrome; Mesiodens-Cataract syndrome; NHS; X-linked cataract, with Hutchinsonian teeth
Parent terms: is a X-linked dominant disease; is a syndrome; is a cataract; is a Tooth Abnormalities
